Organism: Mus musculus
Source: Enrichr library MGI Mammalian Phenotype Level 4 2024
Set type: genes associated with a phenotype
Resource: http://www.informatics.jax.org/

Genes (93):
- Rigi (RNA sensor RIG-I)
- Cd74 (CD74 antigen (invariant polypeptide of major histocompatibility complex, class II antigen-associated))
- Pfdn1 (prefoldin 1)
- Btk (Bruton agammaglobulinemia tyrosine kinase)
- Lrrc8a (leucine rich repeat containing 8A VRAC subunit A)
- Il5ra (interleukin 5 receptor, alpha)
- Syk (spleen tyrosine kinase)
- Bcl10 (B cell leukemia/lymphoma 10)
- Dock2 (dedicator of cyto-kinesis 2)
- Zeb1 (zinc finger E-box binding homeobox 1)
- Arid3a (AT-rich interaction domain 3A)
- Bmal1 (basic helix-loop-helix ARNT like 1)
- Myb (Myb proto-oncogene, transcription factor)
- Rgs13 (regulator of G-protein signaling 13)
- Rag2 (recombination activating gene 2)
- Pik3cd (phosphatidylinositol-4,5-bisphosphate 3-kinase catalytic subunit delta)
- Sfn (stratifin)
- Pou2af1 (POU domain, class 2, associating factor 1)
- Avpr1a (arginine vasopressin receptor 1A)
- Traf3 (TNF receptor-associated factor 3)
- Sp3 (trans-acting transcription factor 3)
- Plcg2 (phospholipase C, gamma 2)
- Ptprj (protein tyrosine phosphatase receptor type J)
- Sh2b2 (SH2B adaptor protein 2)
- Zbtb1 (zinc finger and BTB domain containing 1)
- Irf4 (interferon regulatory factor 4)
- Ptprc (protein tyrosine phosphatase receptor type C)
- Nfkbia (nuclear factor of kappa light polypeptide gene enhancer in B cells inhibitor, alpha)
- Xrcc6 (X-ray repair cross complementing 6)
- Foxp1 (forkhead box P1)
- Tcf12 (transcription factor 12)
- Bach2 (BTB and CNC homology, basic leucine zipper transcription factor 2)
- Picalm (phosphatidylinositol binding clathrin assembly protein)
- Spi1 (Spi-1 proto-oncogene)
- Bcl2 (B cell leukemia/lymphoma 2)
- Tnfsf13b (tumor necrosis factor (ligand) superfamily, member 13b)
- Cd79a (CD79A antigen (immunoglobulin-associated alpha))
- Rag1 (recombination activating 1)
- Sirt6 (sirtuin 6)
- Tcf3 (transcription factor 3)
- Ighm (immunoglobulin heavy constant mu)
- Pax5 (paired box 5)
- Rassf5 (Ras association (RalGDS/AF-6) domain family member 5)
- Spen (spen family transcription repressor)
- Nfkb2 (nuclear factor of kappa light polypeptide gene enhancer in B cells 2, p49/p100)
- Pik3r1 (phosphoinositide-3-kinase regulatory subunit 1)
- Cd22 (CD22 antigen)
- Cxcr4 (C-X-C motif chemokine receptor 4)
- Bcl3 (B cell leukemia/lymphoma 3)
- Elf1 (E74 like ETS transcription factor 1)
- Gcnt1 (glucosaminyl (N-acetyl) transferase 1, core 2)
- Lat (linker for activation of T cells)
- Cd81 (CD81 antigen)
- Il7r (interleukin 7 receptor)
- Kit (Kit proto-oncogene receptor tyrosine kinase)
- Jak3 (Janus kinase 3)
- Igkc (immunoglobulin kappa constant)
- Esr1 (estrogen receptor 1 (alpha))
- Mdm2 (MDM2 proto-oncogene)
- Xrcc5 (X-ray repair complementing 5)
- Bad (BCL2-associated agonist of cell death)
- Cd24a (CD24a antigen)
- Prkdc (protein kinase, DNA activated, catalytic polypeptide)
- Ifng (interferon gamma)
- Atp11c (ATPase, class VI, type 11C)
- Mgat2 (mannoside acetylglucosaminyltransferase 2)
- Ets1 (Ets proto-oncogene 1, transcription factor)
- Inpp5d (inositol polyphosphate-5-phosphatase D)
- Flt3 (FMS-like tyrosine kinase 3)
- Malt1 (MALT1 paracaspase)
- Son (Son DNA binding protein)
- Jak1 (Janus kinase 1)
- Ptpn22 (protein tyrosine phosphatase, non-receptor type 22 (lymphoid))
- Cd19 (CD19 antigen)
- Cd8b1 (CD8 subunit beta 1)
- Cyld (CYLD lysine 63 deubiquitinase)
- Twsg1 (twisted gastrulation BMP signaling modulator 1)
- Cd79b (CD79B antigen)
- Blnk (B cell linker)
- Sox4 (SRY (sex determining region Y)-box 4)
- Pole4 (polymerase (DNA-directed), epsilon 4 (p12 subunit))
- Abl1 (Abl proto-oncogene 1, non-receptor tyrosine kinase)
- Kat6a (K(lysine) acetyltransferase 6A)
- Dock8 (dedicator of cytokinesis 8)
- Mtss1 (MTSS I-BAR domain containing 1)
- Phc1 (polyhomeotic 1)
- Klhl6 (kelch-like 6)
- Fli1 (Fli1 proto-oncogene, ETS transcription factor)
- Cd72 (CD72 antigen)
- Ikzf1 (IKAROS family zinc finger 1)
- Lmbr1l (limb region 1 like)
- Ikzf3 (IKAROS family zinc finger 3)
- Lig4 (ligase IV, DNA, ATP-dependent)

Set: Abnormal B Cell Differentiation MP:0002144
